# cell dedifferentiation

Organism: Gallus gallus
Source: Gene Ontology annotations
Aspect: biological process
Evidence codes: IEA electronic annotation

The process in which a specialized cell loses the structural or functional features that characterize it in the mature organism, or some other relatively stable phase of the organism's life history. Under certain conditions, these cells can revert back to the features of the stem cells that were their ancestors.

Genes annotated directly (3):
- FEZF2 (FEZ family zinc finger 2): involved in, IEA
- CDK6 (cyclin dependent kinase 6): involved in, IEA
- FEZF1 (FEZ family zinc finger 1): involved in, IEA

Identifier: GO:0043697
Parent terms: is a dedifferentiation; is a cellular developmental process
